Organism: Homo sapiens
Source: ChEA3 tissue library, brain
Content: genes co-expressed with the factor in samples of this tissue

Co-expressed genes (300):
OR5M11, RP11-512G4.1, TRIM64C, UROC1, CT83, ACTRT1, SMG9, SPIN1, KARS1P1, TRIM63, AC007387.2, HMGB1P31, RP11-457K10.2, RP11-56B16.1, PCDHGA1, ARSD, SPRING1, CAP2P1, WASH3P, PHB1P15, TMEM98, PSMA6P2, DHRS2, RP4-800G7.1, RP5-1063M23.3,
PSG5, HGFAC, ACSM3, LCN12, NPIPB1P, FZD10, SLC23A3, AC073657.1, RPSAP14, GALNT1, OR51A4, CYP1A2, AC024560.3, CR1L, NEXMIF, FO538757.1, NPIPP1, RP11-543B16.1, AP4B1, PLA2G7, INTS2, HEXD, TMEM105, MAX, RPL31P12,
UBTFL1, ATP5MGP4, CCDC43, RP11-571M6.15, STKLD1, ZNF665, RPN2, RP4-742C19.12, LRRC74A, UBR1, SPCS2P3, RP11-192H23.4, NLGN2, RP11-728K20.1, ZNF713, MOB3A, PLEKHG5, PRRX2, RP11-347H15.5, PKD1P6, NPAP1P2, LRRC34, WDR13, PPARGC1B, KLHL12,
TAS1R3, EGFL8, TPR, DNAH2, RP11-17M15.2, RP11-597G23.1, MRPL45P1, UBE2L4, HLA-DOA, SAR1AP3, TIA1, ZNF99, CABP4, CD6, HDGFP1, IL10, AL049794.1, KLC3, LY9, RP11-762H8.2, CPHL1P, DACT3, ZNF716, H2AZP1, SLC27A1,
RP11-206L10.2, RP11-551L14.4, MBTD1, RP11-631M6.2, KLHL22, HACD1, KCNK6, SUMF2, RP11-34P13.15, IL1R2, MTCYBP18, PMPCA, MT-CO2, TIPE3, IP6K2, MIOX, CASP14, RPS3AP6, NCMAP, ZNF652, MAGED4, RP11-43P5.1, LHFPL5, STX10, ANKRD44,
AC073065.3, TEP1, NIBAN1, AL021546.6, DOCK8-AS1, CCR6, PARVA, AL022397.1, RP11-452K12.6, MYO9B, DRC3, AC010287.1, ESR1, SLC14A2, FGF13, NECTIN4, CIAPIN1, GDF5-AS1, RP11-169L17.3, PLCXD1, AICDA, CRMP1, AGBL2, LIMD1, CCDC57,
TLR5, PNLIPRP1, XKR9, MKNK1, FTH1P11, AP1G2, EIF6, FAM157A, FOXM1, RP11-1023L17.2, C4BPB, ADGRD1, TSTD1, RP11-761N21.2, ARHGAP1, FBXO27, COX6B1P3, CDK5RAP2, RP11-490K7.4, INTS3, NAIP, LZTS2, GPX2, WDR62, NFRKB,
LRRC37A2, ANXA4, GTF2IP7, DVL2, KMT2B, PPP2R5E, RHBDF1, RPL7P48, VSX1, ADH7, LYL1, CATSPERG, EEF1A1P24, HFM1, VDAC3, IL6STP1, ATF6B, CSAD, ANKLE1, ST8SIA6, LYN, TP53BP1, TRAF3IP2, WASH6P, COLEC11,
DNAJC22, CD93, SMG1P4, SS18L1, MORN3, CPT1C, ZNF417, OR1E2, POLDIP2, RIPPLY3, DMRTA2, STAT2, RP11-568K15.1, RAP1GDS1, PXDN, CTRC, RRBP1, SLC47A2, RNF135, SRARP, DYTN, CERKL, RTL6, DENND3, ZBED8,
LLNLR-285B5.1, KCNA5, APOBEC3F, SHC4, CUL4B, PTOV1, BDH1, STOML1, MBD1, ACKR2, CLNK, SCRG1, ARHGEF34P, MYO1F, RP11-572P18.1, LDHBP1, KDM5B, USP21, NDE1, CFAP107, CYB561A3, KLHL33, PNPO, ZNF835, BTBD6,
ZNF552, CHMP4A, CHTF18, GLG1, NFAM1, SUPT7L, METTL3, TMEM267, CTCFL, DKK4, THSD4, TMC4, COQ8B, SIGLEC11, KRT33B, MREG, SH3BP2, EPHB4, TRPM6, MAPK13, POMT1, CD36, ZC3H11A, ARHGAP33, RP11-153M7.3,
DNAJB7, TUBB4B, SSR3, ZNF587, MAP7D3, VGLL4, SKIDA1, FAM3A, SFXN4, SYMPK, IFT81, AC109486.1, GAPDH, MTCYBP19, DAAM1, MAN2C1, APPBP2, IL17RA, SBSPON, TANGO6, MLPH, RP11-480I12.2, PRDX2, PRDM7, ABCC6

Transcription factor: ZNF707 (zinc finger protein 707)
